Organism: Mus musculus
Source: CellMarker 2.0
Tissue: Ascending aorta
Condition: normal

Marker genes (3):
- S100a8 (S100 calcium binding protein A8 (calgranulin A)): experiment (PMID 34587758)
- S100a9 (S100 calcium binding protein A9 (calgranulin B)): experiment (PMID 34587758)
- Stfa21: experiment (PMID 34587758)

Cell type: Neutrophil, Ascending aorta
Cell Ontology: CL:0000775
Papers: Vascular Smooth Muscle Cell Subpopulations and Neointimal Formation in Mouse Models of Elastin Insufficiency. Arteriosclerosis, thrombosis, and vascular biology 2021 (PMID 34587758)
